# ZNF7 (zinc finger protein 7)

Organism: Homo sapiens
Source: ChEA3, Enrichr query co-occurrence library
Content: the 300 genes that most often appear with the factor in gene lists submitted for enrichment analysis

Co-occurring genes (298):
HOOK2, NCOA3, EGR1, BHLHE40, POLR1G, PXDN, LRIG1, PDPK1, TRAF3, AURKB, CTDSP2, MYC, FANCA, NR5A1, FOS, ZNF250, POLR1B, ZNF623, CDKN1A, SRCAP, HHAT, GNPDA1, DUSP12, PRNP, DDR2,
PGF, PTK2, POLR2D, DDIT4, CSTB, MELTF, DNPEP, SERPINB8, PLEC, FEM1C, HOOK1, ABCB1, PLPPR3, EPRS1, PITRM1, PRKCSH, CBX4, COLEC11, NFIL3, ID1, JUN, TINAGL1, KLF10, ZNF251, PTP4A3,
DMTF1, PKN1, JUNB, SOAT2, DUSP6, ITM2C, CIRBP, CADPS2, COMMD5, POPDC1, NFIB, TRIB1, TGIF1, CHD6, KLF6, AGO2, SCRIB, MLF2, ZNF34, ZNF707, SMAD3, NDRG1, VSIG2, ZNF12, PRPF3,
CHEK2, CITED2, DYRK2, PRKCA, RGS2, FLNB, TCF7L2, AHNAK, VEGFA, CHD7, PARP12, MTHFD2, CAPRIN2, AKAP13, ADM, RBM5, OSER1, ID2, CELSR1, GRINA, MSH6, PIGU, CCNE2, TNFAIP3, NEURL1,
SPTAN1, ZNF16, EFNA2, THBS1, PCDHB16, MRTFA, RNF4, ATAD2, NR4A1, ATF3, PUF60, THEM6, LRRFIP1, HECA, ZNF3, FAT1, IRS2, PGAP3, ZC3H3, VPS28, EXOSC4, SAP30, EFR3A, BCL2L11, RERE,
DPYSL2, BCLAF1, RHOB, CKS2, ZMYND8, SLC7A5, HSPA8, AKAP12, PHLDA1, UBR5, ZNF696, SKIL, INSIG1, WDR6, MRPS7, ST3GAL1, EEF1D, TP53INP1, ZNF263, CCN2, TRAPPC9, BTG2, TXNIP, KPNA2, IFRD1,
TUFT1, MCM2, LPAR1, KLF4, BANP, LDLR, PDXK, STAT1, FOXO3, F2R, PYCR3, NCOR2, SLC20A1, CDK6, HOOK3, ZFHX3, UPP1, ZHX2, NOL3, SLC39A4, CPSF1, CEP68, SNX16, FOSB, BAG3,
IFITM3, TONSL, ZNF91, ZNF274, GFUS, FBXO32, MDC1, SLC2A1, DAPK1, ECT2, ANKRD11, BRCA1, GLI4, HNRNPU, FRMD4A, INTS8, HDAC1, DHX8, GTPBP4, DSP, SOX4, LRRC14, CEBPB, PTPRF, RECQL4,
ALCAM, IVNS1ABP, NOTCH1, TNIK, SETDB1, CXXC1, ITPR1, MSI2, LRATD2, GDF15, JARID2, NOP56, HSPB1, IER2, SGK1, TNS3, SLC33A2, NEDD4L, PMEPA1, TACC1, LGALS3BP, MEF2C, SLC38A2, TNFRSF21, EPC1,
ZBED5, PFKFB3, BCAR3, EFNA1, SHB, SUN1, FGFR1, B3GNT2, HNRNPH1, KHDC4, RB1CC1, PLPP6, PLIN2, NSD2, KLHL42, IER3, DNAJB6, CCND1, DLEC1, SIRT1, TRIM13, PHLDB2, LONP1, ZNF146, ID3,
GADD45A, PCF11, HMOX1, MKNK2, BIRC5, TOP1MT, PPRC1, KIF11, SLC22A5, WNK1, H2AX, RRM2, PRPF38B, MATN2, ZFTRAF1, FOSL1, RNF213, MCL1, ABCA1, SQSTM1, NFKBIA, MYH9, IGFBP6, SLC3A2, ZFAND1,
GADD45B, PLK4, CNTN1, KLF2, ZFP90, AHI1, FASN, HSP90AA1, PPP1R16A, BBX, STX3, CDC25B, NASP, WEE1, IRF1, LUC7L3, PHF20L1, PLXNA1, DGAT1, ARID1B, CREBBP, NPPC, RBCK1
